Organism: Sus scrofa
Source: Gene Ontology annotations
Aspect: biological process
Evidence codes: IEA electronic annotation

Genes annotated directly (1):
- PADI2 (peptidyl arginine deiminase 2): involved in, IEA

Further genes annotated to more specific terms (2):
CCL2 KLRK1

GO term: negative regulation of lymphocyte chemotaxis
Any process that stops, prevents or reduces the frequency, rate or extent of lymphocyte chemotaxis.
Identifier: GO:1901624
Synonyms: down regulation of lymphocyte chemotaxis; down-regulation of lymphocyte chemotaxis; downregulation of lymphocyte chemotaxis
Parent terms: is a negative regulation of leukocyte chemotaxis; is a regulation of lymphocyte chemotaxis; is a negative regulation of lymphocyte migration
Regulates: negatively regulates lymphocyte chemotaxis
Child terms with annotated genes: negative regulation of natural killer cell chemotaxis (2)
